# ZNF160 (zinc finger protein 160)

Organism: Homo sapiens
Source: ChEA3 tissue library, skin
Content: genes co-expressed with the factor in samples of this tissue

Co-expressed genes (300):
NRBF2P4, SNRPEP7, HMGN2P23, HMGB1P46, AC000041.8, AC013399.3, AC108059.2, RP11-23J9.6, AC090286.2, GNL2P1, RPSAP26, SEPTIN10P1, MRNIP, RPS15AP38, BOLA1, ECEL1P2, RP3-347M6.2, COX20P2, RPS7P14, RP11-377K22.2, KRT18P24, HERC2P7, OR6K1P, SETP3, NBPF9,
LRRC37A7P, PTGES3P3, EFCAB14P1, RP11-536P16.2, GAPDHP66, DNLZ, CTD-2666L21.3, RP11-283C24.2, DDX59, AOC4P, LIPA, COL20A1, RFX1, PDP2, THAP7, EEA1, SNF8, EP400, AC007365.4, SULT1C4, RP11-383G10.3, CLEC1A, CEP295NL, RAD21, CHD9,
COX7B2, APIP, TMEM210, PPP1R3D, KPNA4, TTLL2, SYCE1, SLC22A9, DHX8, VEPH1, RP11-419L20.2, RGPD8, FRG1KP, HMGB1P12, USP34, MCCC1, GINS2, DDX20, SH3BP4, SEC13, RP11-334A14.2, TMEM236, AC012493.1, RP5-1009N12.1, RABEP1,
RP3-476K8.4, INPP5B, IFI27L2, AC068657.2, NIT2, RP11-248J23.5, TMPRSS7, NUBPL, HMGN2P4, RP5-961K14.2, RP11-321C24.4, ZRSR2, RP3-370M22.8, GUSBP3, CH17-184J24.1, RP3-468K18.5, RP11-358L22.2, LRTM1, AP001052.1, BTBD7, ZBTB49, ZNF417, RP11-326C3.16, SUPT20H, RP11-64B16.2,
RP11-124L9.1, RP11-134E15.2, TMCO2, BOLA2P2, SBF2, PMCHL2, PCDHB11, STKLD1, RP11-515E23.1, DCP2, RTL1, CUX1, ERCC5, LAX1, PRR14L, CRACR2A, RP11-624L12.1, RP11-99A14.1, SLC14A2, RP11-819M15.2, AC073072.1, DMBX1, C10orf143, JMJD1C, SAXO5,
EPHA10, HEATR6, B3GALT2, RPL12P11, ZNF182, IL40, MGA, TNFSF13B, RP13-198D9.4, PRMT8, TRIP11, UBXN2A, KAT7, RP11-108M11.3, TCEA1P2, RP11-570L14.1, LDHBP1, KIAA2012, ZBTB3, RP11-334L9.1, CIB2, HTATSF1, BMS1P19, SHROOM4, BCL2L14,
IL17RD, AGBL1, PDK1, HMBOX1, RP11-390F10.3, RP11-174N3.4, MPHOSPH8, ZCCHC4, HSP90AB2P, ZNF638, CCDC171, SRR, GS1-466O4.5, RP11-132G19.3, SECISBP2, COQ7, PTPN2, RPL31P53, MTCO1P35, ZNF566, ZNF207, PHF3, POC1B-GALNT4, ARIH1, PRR3,
SLC5A6, ZNF8, CTC-575C13.3, CDC42P1, RP11-492D6.3, TRIM44, SHH, RP11-130N24.2, MRPS22, E2F3P2, AC005786.3, DBP, RUNDC1, CCDC71, ANKRD33, NIPBL, RP11-244E17.1, LYPD4, NFKBIB, ZNF264, NSRP1, PRELID3BP2, AC243587.1, HMGN2P5, RARRES2P3,
SFI1, ANKS1B, RP11-427P5.2, NBPF1, RP11-1057N3.2, RP5-837O21.8, RP11-613M5.2, SLC24A2, ZNF69, GS1-466O4.3, MTCO1P20, ERN2, MTND3P20, FTH1P14, RP11-65E10.1, GOLGB1, AC083939.1, CTD-2324A24.2, FCF1P9, AC007136.1, ZNF655, CAMK2B, CTD-2117L12.3, RP11-453N3.7, RP11-1174L13.2,
SNRPGP16, CTC-550B14.10, OLA1P3, CTD-3093M3.1, RP11-111A24.1, RP4-562D20.2, RP11-578F21.13, ZNF551, TTC14, SS18L2P2, N4BP2, IGHVIII-2-1, AC005176.1, ETF1P3, RP11-44I10.5, FRG1HP, IGHVII-43-1D, RP11-192I24.1, RP11-349F21.1, RP11-148O7.2, RP11-331O9.2, IGLVIV-53, IGHD3-22, IGHVIII-47-1, RP1-207H1.2,
RP6-14C6.3, LLNLF-191E4.2, MTND5P22, IGKV3-34, RP11-5C23.4, TRDJ1, SCAND3, TRBV12-1, AL133475.1, SKIC3, RP11-167N24.3, IGHV3-50, AC097463.2, NSD1, IGLVIV-66-1, RP11-56L13.6, RP11-317O24.3, IGLVI-68, RP11-736K12.1, MRPS16P3, RP11-856M7.7, CYP3A137P, RP11-651H2.1, TSPY24P, RP11-573M3.4,
RP11-196I18.2, FXYD6P3, TRAPPC2P8, CYP2A13, RP11-144A16.4, RP11-429G17.2, AC137527.2, LA16C-60G3.5, RP11-483E23.5, RP11-463J7.1, RP11-541G7.4, RP11-380I20.2, CTA-415G2.2, WI2-2221J1.1, MRPS18BP1, CTC-281M20.3, LL22NC03-84E4.11, RP11-475F14.1, MTCO1P44, RP11-373F14.2, CRYGGP, KB-1582A10.2, RP11-1118M6.2, RP11-272G22.1, XXBAC-B33L19.10
